Organism: Homo sapiens
Source: Harmonizome dataset JASPAR Predicted Human Transcription Factor Targets 2025
Set type: transcription factor
Association: target gene-transcription factor associations predicted using known transcription factor binding site motifs
Measurement: association by computational motif search

Genes (2500):
H4C15, H3C7, ASDURF, GYPE, SLC38A1, PRR20E, AASDHPPT, BCL11B, CLEC1B, OR4F17, H2AC11, TVP23C-CDRT4, H2BC4, CENPS-CORT, PCDHA5, PCDHA6, NOL6, GPR34, DLC1, PCDHGA5, KNL1, ABCA9, HOMER2, PDK4, KLRC2,
OR2M2, TLR7, ST18, DUSP28, CNOT2, C4BPA, OR4L1, BAAT, PRDM9, PPP1R2B, SELENOP, OR10G8, PRL, TCEAL6, GPR32, GALNT3, TNFSF13B, SLC39A13-AS1, RGS18, FSTL5, SCARB2, SPRR2E, ATP23, DPP10, LGALS12,
SLITRK6, HBB, TMLHE, ADH1B, DEFB108B, LPCAT3, PCDHA10, CALHM5, ROPN1, CFHR5, RGS21, SLC17A3, OR13A1, CELF2, NFATC4, KRTAP20-2, PMEL, ADH7, OR4K14, DMXL1, BEST3, GALNT5, SCN3A, MED12, PRR23D2,
PRPS1L1, GNAT3, SPATA31A1, SPACA3, FAM135A, OR8H1, VNN1, CHORDC1, HTR2A, PTRH2, HAS2, SH2D3C, PCDHA1, NEB, MKRN3, PMF1-BGLAP, MS4A1, PFKFB2, EBLN1, CLCA2, GUCY2C, DDI2, ZNF664, APOL3, OR9H1,
AGR2, PLPPR3, NUBP2, TAS2R20, TERB2, AFF1, CCDC180, OR11H4, SHOC2, N4BP2L2, GPR65, GARIN6, ZNF317, GJA9, PCDHA9, MS4A12, ZBTB1, LRRTM1, PAGE2, GPR141, ZNG1B, SELE, ARMC3, MUC19, DYDC2,
GABRA1, EPG5, CYLC2, CAPN13, USP47, SOS1, MROH9, OR6C74, TIRAP, OR6C68, SLC25A46, TRIM49D2, STRADB, PKN2, PLEKHA5, CNPY3, PAGE2B, ARHGAP18, UBN2, PARP8, EXOSC9, CDH19, SPINT4, PCDHA2, MMP27,
STEAP2, PTPN2, MMP12, LPAR4, UFD1, GK5, FGF12, ZRANB1, IL31RA, ABCA10, MKS1, ZNF224, MEF2C, RPTN, LRRN3, OR51E2, OR51C1, FDCSP, NAPEPLD, OR13D1, LRRK2, PACRG, CACNA1C, C1QTNF3, AREG,
MYT1L, ZBTB10, MSANTD3-TMEFF1, ANKRD55, IRF1, KRTAP9-1, NRG1, SMR3A, ADH1A, TET2, POU5F1B, TEX11, ALDH8A1, CEMIP2, GFRAL, LRRC66, MTERF3, PDHX, BTN3A3, DYNC1I2, TOMM7, ACE2, FIBIN, ENAM, EYS,
SMR3B, PCDHB10, GPR149, HLA-DQB2, ZNF800, OIT3, TMEM69, RAB14, SPATA31A7, SPATA31A5, GSTO1, TRIM24, TTC23L, OR5M8, ZNF225, NUDT19, OR2M7, NAV3, HNRNPL, TANK, AP3S1, UMPS, TYW1B, KRTAP10-11, RIMBP2,
ATAT1, SLC26A4, PHF6, H4C7, TAX1BP1, PCDHA8, GYPB, KANSL3, FER1L5, SPINK1, DUS4L, TAB3, OR4P4, CDC6, BUB1B-PAK6, NEIL2, XRCC5, CLEC4G, JCHAIN, MIER3, KRTAP19-6, CLRN3, CTSV, EBAG9, IL13RA2,
SIN3B, SORBS2, ULBP2, USF1, REPIN1, ASCL3, MDFIC2, OR10S1, ZNF705B, SLC5A12, PLIN1, FBXO47, DBF4, ZNF596, PUF60, ANKH, LRRC2, INSL5, NOX3, SYT1, CPAMD8, CCDC66, GOSR2, ANKRD42, RASSF8,
SAP30BP, RECQL5, OR5M11, TTR, SPDL1, C3AR1, TRAPPC3L, STMN4, RIPOR2, CASP14, MS4A2, KRTAP24-1, OR5M9, COPS5, OR12D1, STAP1, FYCO1, TAS2R42, UBA3, STEEP1, KRTAP19-7, MSS51, TRMT9B, CBLN4, RABIF,
POLR2J3, ARF6, ARL14EP, DDC, BBS10, SLC35A3, SUMF2, THEMIS, ASB11, CP, SH2D1A, RPN2, DEFB112, MYLK4, PTPMT1, TSLP, MPG, OR5T3, LAIR1, COL3A1, TIPARP, CPA6, SLCO1B1, OR8H2, OR10A6,
OR4C45, OR5W2, BDNF, WTAP, GPBP1L1, AIMP1, ATP13A5, MNAT1, FOLH1, NANOS3, BUD13, ZNF521, GLYATL3, CXCL8, TMSB4X, RNASE9, GNAO1, PKMYT1, TTLL6, SPINK13, FAM25G, PKD2L2, OR51V1, OR2AK2, GCNT1,
EXO5, RAD52, ERC1, BCO2, F13B, SETDB1, RPL38, CASP5, P2RY13, PCDHGA12, OTOGL, EQTN, GPR151, IL2RA, TLR1, TLR6, OR4K3, PMPCB, ANKRD53, F9, MRPL40, OR8U1, ZNF217, GLRX2, FYB2,
TTI2, GGA1, CASP4, CRTAM, OR12D3, RBP7, OR2C3, KRTAP6-3, FKTN, BFAR, PARN, OR51M1, DDR1, IFNK, ATP6V0D2, H1-7, ZFY, AOX1, TARP, OR4M2B, PTPRB, CTAGE15, ILF2, CRISP1, OR2J1,
IPO11, CFAP97D1, SLC31A2, CALCRL, CDC45, ANKEF1, ADGRL2, TNRC6B, GPR85, CPSF6, PLN, IQCF3, COX18, SLC38A3, FAM153A, ARID2, ZNF175, TMEM214, SERPINF1, PSMD1, SERPINA3, EFCAB5, HLA-DPA1, OR51A4, TAAR6,
SDC2, EVI2A, PDPR, MUC7, ZDHHC23, OR5AS1, ARHGEF26, RAB37, ZNF483, ANKRD61, ADGRF4, OR4B1, COL10A1, DSPP, TIA1, SEPTIN14, CATSPERT, MUC15, MS4A6E, SERPINB8, PCDH10, FIG4, TFEC, AKR1C1, PCDHGB4,
ZNF705G, TAB2, JAKMIP2, TIGD4, ANKUB1, CAVIN4, PROSER2, EEF1E1, OR2L2, SLC10A5, PPIAL4E, TBC1D19, SLC4A4, SIRAL2, KLRK1, SEC24A, PGAP1, KRTAP13-4, TFAP2B, OR5L1, OR5B3, MAGEB18, TYRO3, GHDC, PLPP6,
RNASE7, KRTAP6-1, GJA8, MPP4, CD84, RBM27, SNAPIN, ITLN1, IL33, TRIM59, MYOF, RASGRP3, CEP128, CTAGE8, MAGED2, SOAT1, HTR4, CDY1, CDY2A, SCN8A, RUNX2, ADAMTS6, SLAMF7, OR52R1, SGTB,
BTN3A1, OR51T1, PSMA5, NECTIN3, CAPZA2, PLPPR2, BZW1, PPIAL4A, PPIAL4C, SAMD7, OR10J5, NPIPB3, NPIPB4, UNK, ZP4, PDXDC1, BPIFB4, RPL15, CASP8, IQCJ, HSD17B2, SLC22A4, P2RX7, TDRD7, UGT2B10,
CALR3, BMAL1, SHQ1, INPP4A, ACKR4, PFDN4, DMRT2, PCDHB8, WASF3, CHAC2, TRPC1, DEF8, OR8H3, SLCO6A1, GPHN, SP8, ITGB6, NR2F1, GMNC, SPATA31A6, PCDHA11, KCTD3, VEGFD, DNAJC6, CD163L1,
IL25, NEFM, LIPM, FAM32A, CHIC1, DCAF11, ZNF718, PTPRZ1, OR2T6, PHYH, FAM177A1, B4GALT3, CRPPA, CLCN3, HOXC6, RAB17, NPIPB7, CFAP206, SLC17A8, H1-4, RNF8, WDR74, PHEX, OR8G1, NBPF12,
LRRTM3, SLC9B2, PLEKHO1, UGT2B28, ZFP14, CTSK, GTF2I, ADAM21, SYNJ2BP, SYNJ2BP-COX16, PLGLB2, DDX19A, RSPH10B2, FANCC, LPA, DTX4, YY2, HLA-DOA, ITPR3, HIPK1, PDIK1L, NIF3L1, CYP4Z1, PCDHA13, ADAT2,
PEX3, BMX, MADD, ZNF705A, EPRS1, BRS3, TYRP1, GALNTL6, CDC42EP3, GKAP1, RNF128, OR2Y1, RAP1A, CSDE1, MSANTD3, HINT3, TAS2R39, HMSD, GOLGA8B, KCTD6, SENP8, DEFB109B, OR9G4, COBLL1, ADAM18,
ZNF546, P2RY10, PPP1R26, PYDC2, MRPS11, MRPL46, BTNL8, TRMU, LGSN, GDNF, SLC39A10, CLCA1, AIFM3, KCNRG, SCGB2A2, ABCA6, ERICH2, FMNL1-AS1, OR56B4, OR6C70, TTC5, FCAR, KRTAP19-1, HIKESHI, SENP5,
HNRNPC, MARCHF7, CYP3A43, SUCNR1, ZNF679, OR2L8, FOXR1, TPT1, GCSAML, NANOS1, USP20, OR5AP2, NCKAP1L, XAGE5, SYT4, IDO2, OR51Q1, TAFA1, KCNMB3, OR52B4, NLRP1, MEI4, PYDC1, TRAPPC12, ZNF765,
YKT6, TMEM154, DNAJC24, DCDC1, SLC5A2, TECTA, ZNF226, AFF3, HMGCR, PELI2, MED23, ENPP3, FXR1, CPNE2, TAS2R8, CCAR1, DIDO1, CYFIP2, TPX2, OR2T8, MAP3K13, MGAM, TYW2, FOLR2, GPX2,
URB1, ELAVL2, CELA2A, PAMR1, SLC13A1, TRIM15, OR5AC2, UTS2, ARL17B, CHST7, ACKR1, HELQ, MRPS18C, ROS1, PCDHGA6, HIF1AN, CD53, NSRP1, NOSTRIN, TBC1D32, XCL1, PLEKHG2, ZKSCAN8, RBM23, OR5M3,
S100A7A, TAF2, SLC25A40, KLRF1, DUSP12, SMAD4, ECM2, ETS1, AGL, NLGN4X, NEGR1, GRIA2, OR5V1, CD4, OR5AR1, S100G, DAW1, KCNJ8, SCML4, LYZL2, STAMBP, TSPAN19, TAF1, HSD3B2, OR6N1,
POM121L12, ZBTB33, DEFB125, NOTO, ARL5C, RPSA, CLRN1, OR1L8, TJP2, OR6C6, LCE1E, CNTF, PCDHGB5, DNAJC12, ROCK2, ECSIT, LOC112694756, CLPSL2, SF3B3, CMYA5, OR5D13, FCHO1, HSP90AA1, ATP6V1G3, PLSCR4,
COX5A, GPRC5D, DET1, OR2A25, RBM25, NDUFS4, CUL4B, CCDC141, DTD2, OR51A7, CRISP2, DBT, TENT2, COPS3, IZUMO3, KRTAP4-3, IFNA7, F5, TP53BP1, PMM2, ITGA6, TBR1, MAGED1, OR8D4, THNSL1,
POLR1B, AZIN2, AK2, ZPBP, WDTC1, TPD52L3, HNRNPCL4, MAPK6, PPP1R17, TAAR5, ELP4, IMMP1L, SUMO4, PRAMEF33, RCHY1, NCAPG, DMBT1, APLP2, EVX1, ERMARD, DYNLT2, SNX27, CLPTM1, SETD6, TNFRSF11B,
EN1, FEZF1, NSF, ZNF366, DNTT, COIL, METTL14, RAB38, REXO5, COL19A1, SEMA3C, GRAP2, OR2A2, GTF3C3, INSL4, SDHB, KIFAP3, CNOT10, OR52P1, SLF1, CADPS2, ITGB5, OR52A1, KIF24, GUCA1C,
LEUTX, RTN4IP1, FGFBP1, PRAMEF26, CRB1, DIMT1, CLDN12, DHRS9, ZFYVE9, PRMT6, RAMAC, TMEM207, IL9R, PPP1R9A, SPHKAP, VN1R1, ENTHD1, TAS2R31, RPF1, HJV, OR8U3, CCDC149, GALNT1, PLG, TPRG1,
SNRPN, OR51F1, KIF2A, FAM3C, AUH, ZIM3, RPS10, GABRG2, GKN2, CEP126, IGIP, VPS39, ZC3HC1, PTPRC, CETN3, BRD8, KIF20A, SPATA31F3, ZNF621, PAGE5, PIERCE2, HOXC12, CTSO, OR5T2, GPR22,
AKAP9, SERPINB10, CTSS, MRPS22, RRH, SENP6, CCDC70, CRTC1, GNAI1, NMS, VSTM4, PNPLA7, CDKAL1, OR56B2, UBAP1L, SRFBP1, ARTN, OPN3, SERPINB13, PHOX2B, MMP13, RPL27A, TRIM66, ATOH1, LRRC53,
NUDT4B, ODAM, GRAMD1B, COG4, HOXB7, ZNF649, VN1R5, FBXL22, ZNF549, RNFT1, GJB3, HERC3, VSNL1, MYRFL, PCDHA7, OR52E2, OR6K6, ANTXR2, UGT2B7, CCDC80, ZC3H4, EPC1, IL33R, IL18R1, MCTP2,
WASHC4, TBX18, LRRC19, ASB5, UGT2A3, FAM234B, PTGES2, TRIP4, PCLAF, TBCA, GIMD1, SLIT2, RHOJ, ZSWIM4, PRIM2, RCOR3, GALNT15, MYO1A, TAF7L, SOWAHA, ZNF417, TOR1B, HTR2B, NUTM2G, ING4,
TVP23B, FABP5, PHF3, SPACA6, CASQ2, CCL7, RNF212B, CD200R1, EFCAB13, VANGL2, MGST3, AOAH, AWAT1, BIVM-ERCC5, BIVM, POGLUT2, LSMEM1, DNAAF4, UBE2D2, PLSCR5, MRPL48, CNTN5, OR52D1, DHODH, CPB2,
RNF180, DPPA3, TRIM26, TMPRSS11A, GASK1A, CALHM4, PRSS37, RBP3, ZNF268, B3GAT3, ZNF770, SLC22A9, GABBR1, KRTAP9-2, OR10A5, SOCS2, SPRR2G, CD46, HTR3A, DORIP1, DDX24, IFI27L1, MLLT10, IL17F, FABP4,
SLC18B1, THSD1, IRF2-DT, OR1D5, CMKLR1, OR51A2, BORCS7, LRR1, PECR, MUC17, ZNF662, FBXW10, TNFAIP6, SP140, TPP2, TAS2R40, H2BC11, UBR2, DAND5, PTPN22, UGT2A2, CPA4, OR52E4, HMG20A, UBN1,
RGMB, ZNF135, GABRA2, NECAP1, COL21A1, MRPL43, SEC24B, OOSP2, THBS1, ZNF614, VN1R2, OR2L3, OR4D6, MYCT1, LMBR1, ARFIP1, ARHGAP5, FHIP2B, MACROH2A2, FAABTP, UFL1, KRT13, SSMEM1, TRRAP, PLSCR2,
AGAP4, TTC12, MYOT, ADAMDEC1, NREP, DMAP1, CNTN1, AK9, CFHR1, SYTL5, HPGDS, STATH, BHMT2, COL14A1, BMP10, OR8A1, GOLPH3L, CARNS1, TMEM244, NDRG1, DGKQ, IDUA, RBMY1E, RBMY1D, ADGRE1,
TOMM40, GABPA, CORO7-PAM16, RBM14-RBM4, OR10A3, GAS2L1, SPINK5, OR10G7, PGAP6, ARHGEF9, MLST8, UBE2U, PROSER1, LCE1F, DNAJC5G, DSG3, CRISP3, EID1, SLC38A2, KRTAP5-2, TAS2R30, METTL25, TMPRSS4, WNT2, CDC42EP1,
DCTN1, SH3PXD2A, RETNLB, OR14A16, HMGXB3, IFNA6, LMOD1, TPSB2, OGFOD2, FOXR2, ZNF577, UBAP2L, CIITA, OR10G9, ZNF396, STX3, KRTAP7-1, ZNF852, IFNA10, AKAP17A, MFN1, THG1L, IMPG1, IZUMO1R, PRODH2,
STEAP3, LXN, PLA2G2E, PCDHA3, EXOC1, CPPED1, OR5F1, OR11G2, YIF1B, TRIM48, RBMY1F, SCN1A, FKBP7, DPM3, H2BC12L, TPH2, ALDH1B1, OXSM, PCDHB4, LYZL1, GPR15, GNRH1, LRP10, ZNF638, SPZ1,
COL6A5, CTXN2, SCGB1D1, DSTN, ASCL4, IL15, FYB1, RUSF1, GSTK1, WFDC10A, SPON1, TOP3B, ZBTB40, UGT1A4, UEVLD, MISFA, IFNA21, ACMSD, SLCO1B3, OR51F2, ATP13A4, PRPF18, AP2B1, KRTAP25-1, PCDHB12,
C1QTNF9, OLFM4, BNIP5, TDO2, TOX4, OR14I1, ZCCHC8, PPP1CB, RBMX, DIRAS3, PSMG1, ZNG1E, TNFAIP3, NBPF19, DGCR6L, TM4SF1, SLN, TBXAS1, PCDHB7, CD83, RPA3, WARS2, RPL32, EIF2AK4, ADGRF1,
OR13C9, MUS81, ESR2, H2AC4, TTI1, SNX7, MCM3AP, PCDHB6, AGR3, FABP1, CCNB2, KRT222, CCDC13, COMMD3-BMI1, COMMD3, AGO3, ADAMTS12, TAF11L12, DHCR7, CALCOCO2, RFX5, SCGB3A2, E2F6, ZC3H12B, ZC4H2,
UGT3A1, EHF, PWWP3B, PRH2, ULK4, KCMF1, CUX2, TRHDE, IGSF1, NAE1, KRTAP21-1, OR2J2, OR2B3, OR6B1, TAS2R50, CREB3L1, MIPEP, KRTAP4-9, DUSP14, KRTAP19-5, OR1N2, OR6C65, SLC22A10, SRP9, TAS2R19,
ACSM6, GSX1, GPR19, MARCHF2, EEF1A1, ABCA12, PPIP5K2, HEATR5A, PTPRU, TMEM94, UBQLNL, SYT12, FPGT-TNNI3K, MARS2, EHD3, MRPS33, DEFB107B, EPCAM, CLDN17, OR10V1, LYPD5, IGSF6, ZNF426, MRPL13, MTRFR,
ATN1, DNAAF10, AMPD1, SPDYE8, KLHL8, CAV1, CNTN6, EPX, HTR3E, ZNF415, TCAIM, CLEC9A, OR2B6, ESD, TYW5, NABP1, AP1M1, COQ5, SIDT1, FZD10, CDADC1, CMC4, ARHGEF12, OR51G2, EEF1B2,
NDUFS1, CEACAM20, COG5, DYNAP, THSD4, IL6ST, SLC5A4, NUDT13, UBR1, SULF1, CCDC60, COX16, HDAC2, RASAL2, NPS, AAR2, OR51B4, ZFP69B, PCNX1, GRIN2D, KDELR1, TRIM44, ZNF354C, OR10AD1, ZNF138,
AGAP3, EVA1A, CDC14C, CEPT1, ERCC6L2, SNX12, CC2D2B, PHETA2, COX7B2, CFH, NEU3, PPP2CB, ENTPD1, CABYR, PLXNA4, DYNC2H1, TXLNG, TMEM17, GTF2F2, NME9, OR8I2, OR5D14, CCDC169-SOHLH2, IRAG2, DEFA1B,
DEFA3, DEFA1, GUCY2F, LIPI, WIF1, G2E3, MRFAP1L2, LCT, DNAJC8, SMIM10L2B, TANC1, OR2T1, SPDYA, KISS1R, CAMK2B, RSRC2, KNTC1, TCTA, HCLS1, ZNF723, ACY3, LTV1, UXT, ANKRD20A1, PLGLB1,
NOL7, ZNF541, IARS1, MTFR1L, SLAMF6, TMEM81, SPATA16, SLC2A11, ABCB1, NXPE1, ALKBH8, NHS, AGTRAP, UQCRB, HSD3B1, HIPK3, AMTN, UVRAG, ARL14EPL, ATG12, ENPP5, CFAP141, DNAJC28, P2RY6, CDK16,
SNX2, PRR9, CD33, KDM5D, TBP, MBNL2, RASSF9, CLNK, DNPEP, BMPER, ESCO2, POU2AF2, NUP205, PHLDB2, SAP30, IL2, CEMIP, PRAMEF7, GMEB1, RPL39, PCDHA4, OR6X1, SNRNP27, NDUFAF5, PTS,
LEMD3, CHMP1B, FDXACB1, ANKDD1B, ABCC10, KRT31, OR13C8, MSGN1, TMEM40, GRPR, MTMR2, PTP4A1, KCTD16, YIPF5, AKR1C4, PSMD7, MED17, ZC2HC1B, ID3, MTRF1, RAB39B, ADRA1A, NFYC, LRRC37A3, SMIM23,
CPA5, KCNV2, PPP1R12B, OR10H2, SLC30A10, OR5AK2, MLH3, EEF2, TMEM128, FUT8, HEXIM2, CFAP74, KBTBD12, DEFB130A, DEFB130B, OR10T2, MNS1, PIKFYVE, CERKL, NUP62CL, DNAAF6, LAMP1, PPP1R3A, CENPF, DYNLRB2,
PRAMEF15, OR2A7, SLC40A1, SPATA9, TAS2R7, SERPINB12, CHRFAM7A, CDH26, GLIS3, ITFG1, PRLHR, XXYLT1, SUMF1, ACSBG1, APCS, SEC24C, CCDC28A, DENND4C, MYH10, TCEAL4, METAP1, ZC3H13, SSU72, CCDC136, CREBRF,
FGGY, RHOH, HMGCL, TMPRSS11B, FOXD4L3, NIFK, SND1, SPPL2A, MYH4, BPNT1, PCYOX1, CLDN14, NOX4, RORB, NPVF, TMEM182, SLC67A2, SLC35B4, FGA, LYRM7, MGME1, AMPH, SPMIP4, LARP1B, IVL,
RBM41, VGLL4, OR4C5, RBBP8, ZNF595, ACYP1, SNX6, MOGAT2, OR5P3, HERC2, PACRGL, STX17, LRCH3, MBD4, TEN1, TTBK1, CYP4A22, PAFAH1B1, GNE, IL5RA, PRAMEF2, GRAMD1C, CD200, PPIAP39, RPS20,
COPG1, CHMP4B, ZNF599, RALGPS2, PIBF1, MINK1, CENPVL1, HSFX4, ASIC5, ZNF136, TBX15, KRTAP2-3, KRT26, ARPP21, TOX, FOLR3, GBP5, DMRTA1, TRNT1, RALYL, ALG10B, RLIG1, RALY, RGS3, ZC3HAV1,
DHX34, SLC27A2, ANTXRL, LGR6, NDUFA12, YIPF1, EXD2, NTS, HSD17B13, CEACAM21, REP15, PHF11, RHCE, H2AL3, ELP3, PRKD3, ALOX15B, BOD1, DNAJC9, SPNS1, GOLGA6L22, GOLGA6L25, KCNA10, ECRG4, OR52N4,
COPS2, GSTA4, PM20D2, IQCK, MALRD1, DCAF16, ZNF583, FARS2, LYRM4, AMBN, CHMP7, GPR88, MS4A18, GJA1, CFHR3, CRIPTO3, CBR4, G6PC2, PRAMEF14, MAP3K19, FAM174B, CAMK1G, ERGIC2, DNALI1, DTNA,
MECR, SMN2, SMN1, DIAPH2, AHCYL1, ELMO2, CARHSP1, PLEKHM2, SRSF3, QRSL1, A2M, FLRT2, AKAP7, SSBP3, HLA-B, THAP6, IQCF2, REDIC1, BAG3, GARS1, KRTAP3-2, DDX25, PUS3, DCPS, HYKK,
CLEC1A, AGA, TMPRSS11D, SLC27A3, CHGA, DDX53, ADTRP, SPACA7, IGFBP5, CTNNB1, MAPRE2, SCGB2A1, PIAS2, ZNF585A, TMEM256, GFI1, PRPH2, RNPEP, MRAP2, DTYMK, OR52L1, DEFB113, ANGPTL1, WDR20, PRKAB2,
HYPK, WDR49, GMNN, RXFP1, RMND1, CMAS, DNAH11, UTRN, TM4SF4, ATG13, XRCC1, MCM5, EED, SEMA3A, OR1A2, FDFT1, TRIM68, EFCAB9, CSTF3, ALX1, GEN1, ACTN2, CFHR4, NXF2B, RGPD8,
MYOZ2, PPIL4, DOHH, LAMB3, SLC41A3, DEDD, SCAP, IL26, ARL15, SLC16A6, PPP1R37, SFTPA1, NUDC, GRHL2, MAP10, TMEM106A, ARL14, VWA5B1, RIDA, EPN2, MAP9, POSTN, MLF1, OR5L2, CREB5,
ADPRH, CHST4, VTA1, RPL30, BTAF1, HOATZ, UBE2E3, ZNF891, ZNF10, CDKL4, COL15A1, ACCS, PARPBP, NUP37, TAAR8, NPEPPS, PSMC5, NR2C2, TRAF1, TUT1, MASTL, NOPCHAP1, RAD51C, LANCL2, RPS24,
OR1S2, TRMT10B, GSTA1, NGRN, XIRP2, WDR17, TAOK2, ATXN10, IFNA4, ZCCHC3, MED28, CLTRN, EIF3CL, SLC38A11, GATAD1, DHRS2, PF4V1, GOLGA1, RSPH9, SPATA31D1, TAS2R38, KLRB1, ZNF816-ZNF321P, ZNF816, RUNX1T1,
ECT2L, PAX9, ANKIB1, GLIPR1L2, TEX14, IGBP1C, WNT8B, SLC11A2, FAM13B, LTA4H, SMOX, ITK, POLR2J2, POLR2J, OR4F29, OR4F21, OR4F16, SERINC3, VAC14, CCT3, PCNX4, UPF3A, OR7A5, OR7C1, CFAP276,
CMTM8, FAM114A2, MFAP3, NPIPA5, TNFSF9, OTOG, INTS8, DEFB114, LTBP1, NPIPB13, OR2T34, ITLN2, ARMC12, TFAP2D, SPRR2D, MIDEAS, CLEC4F, NEBL, TSPAN32, ATP2B4, CCT2, RCE1, LGALS4, FAM186A, OR7A17,
KCNAB2, RAB6D, ALDH1L2, FGD6, PPM1D, EPHA3, HSD17B8, NPNT, CALR, ZNF8, HECW1, EYA3, YTHDF2, OR10G4, DEPP1, RBM34, ACCSL, SRBD1, SLC16A14, SMIM20, ZNF197, EIF3F, UBE2NL, ZDHHC8, SPTA1,
ZNF98, MARK2, LRRC4C, SRR, DICER1, TAFA4, LOC102724023, LRP12, OR7E24, KCNN2, INSYN2B, TAF13, MLIP, MSRA, GAGE12B, JPT1, PRKAR2B, PAPPA, ZNF99, OR2G6, CDH12, TLR8, HLA-DRB5, NAMPT, SLC18A2,
AGBL3, HSPA13, ETFRF1, DNAI7, GSTM1, GSTM5, LRIT2, MPZ, DPP3, MRPL44, CLEC6A, HEATR1, STOML3, COA1, PCLO, SEPSECS, IBTK, SLC6A13, PDE11A, ZNF79, C1QBP, OR11H6, TRIM54, SLC25A31, TAF6L,
CHAMP1, LYRM1, ERI2, BNIP3, FAM3B, SLC9A4, GATM, AFG2B, MTNR1B, POFUT4, DDHD2, DNAJC16, CASP9, DHX29, MTREX, RNF220, MTO1, TSG101, CGAS, LENG1, NR1H3, MORN3, DCAF1, PTHLH, EIF5,
TXLNB, ZNF827, FBXO34, OR2A14, HDHD5, TLR2, DENND6A, MRPS18B, COMMD5, YBX1, POLH, STAMBPL1, PTGR2, DCN, ABCA8, ZSCAN9, CILP, CAPN7, GK3, CEP152, DDX3Y, TCEAL2, TARDBP, RBMS3, PCDH17,
NPIPB6, RNF169, PDHA2, CPE, LCE2D, FUT5, DEFB116, ZNF24, COLEC10, RMDN1, CPNE3, CLEC16A, SUSD1, MFSD11, PDE4C, AGA-DT, CCNYL1B, ABRAXAS1, TMEM202, POLR3B, EXO1, OPRPN, TSHZ2, SFI1, KYNU,
CYP2E1, OPN1MW3, RGSL1, SLC28A2, FASTKD1, CYP2C8, OR4M1, EFCAB10, SLC22A5, PDE8B, LAMB4, HLA-DRA, MAGOHB, ZNF155, GHRL, TRO, PCDHGB3, CDK1, NBAS, HAX1, VAX1, METTL13, DNAJB13, SPAG16, PNLIP,
AMY1B, PPP4R3C, MBOAT4, KCNJ13, RRAD, UBE2D1, BMP2, PLAC8L1, PTMS, MTX2, LALBA, PNLIPRP3, CD1E, G6PC1, TDG, UQCC6, TLCD4, PBK, OR56A4, PIK3R3, OIP5, CTSL, ZDHHC7, DGKH, RNASE3,
RFXAP, RPGR, ZSCAN18, PRTN3, LIN9, CAND1, TRH, SLC7A8, TMX2, MED19, PDZD2, SPOCK1, ABCG1, SERPINE3, NAT10, GABRG3, METTL24, ICE1, UBTFL1, DNAH9, KRT12, PDK2, ZCRB1, PPCDC, OR13C3,
PRKAB1, ADAM17, P2RY12, RAPGEF4, PGAP4, CSN1S1, POF1B, ITSN1, VCAM1, CXCR1, MUC20, PRDM7, TMEM232, ZNF235, VIT, SNRNP200, CCNL2, CHRM5, ARRDC2, PLEKHG7, TJAP1, ZDHHC5, ZNF302, SCGB2B2, SRD5A3,
DRC8, LDAH, CXCL5, HIGD1C, DYRK3, SPATA18, NHERF4, TIGAR, SERP1, SELENOT, HDAC9, ASB14, NBPF15, PLAT, LIG4, ABHD13, TAS2R46, NUTM2D, NUTM2B, NUTM2A, MED24, PYHIN1, ASRGL1, ZNF883, MEF2B,
RFXANK, BORCS8-MEF2B, LRRTM4, WWP2, PKD1L3, VIM, RHD, CRYGS, PHF8, FASTKD5, FNDC3B, OR14L1, EGLN2, LGALS8, LRIG2, MALL, POLG2, SUFU, UBC, LRRC74A, ANGEL1, THEM4, NIM1K, RASSF4, IQCF5,
KLRC3, SVEP1, SRGN, ABHD11, TMEM178A, PSMD8, NFATC2, CRACR2A, ITGA4, FBXO4, DCAF8L2, SSB, THNSL2, HOXD3, DEFB126, PCNA, ABI3BP, CYB5B, SPAG1, STON1, CCPG1, FSIP2, RHOBTB3, RAP1B, BAZ2B,
MRPL30, MTAP, UBE2V1, TSPAN3, TSHB, SPMIP7, OR5B12, KDM4E, PSME1, LTN1, ARL4A, CTCF, BRF2, MMP16, PDYN, R3HDM2, RGPD5, PTPN4, LRP1B, GET3, FKBP1C, ZNF623, PIGV, KCNJ6, KRT35,
RBM42, ACTC1, AKR1E2, CLEC7A, MSANTD4, NDUFA5, CREG1, KCNK2, CFAP73, SULT1C4, DPH3, TRPV5, GPR55, LYZ, ECD, NDNF, PLK1, CSNK2B, ANGPTL3, NKAPL, SHD, RTTN, SF3B1, SEC62, NAA16,
PEX12, TFF2, KCNF1, PDE4D, FBRS, GABRB3, UTP15, ANKRA2, ANKRD22, MC2R, ANGPT2, OR10A7, RYBP, ZRANB2, NCSTN, RRAGB, PCDHGA9, ZSCAN5B, CCL18, MAMDC2, HOOK2, FCGR1A, SPCS1, CALCB, FOXI1,
CYBB, CLDN2, YPEL1, OR2T3, TCEAL1, CITED2, NCOA3, ASIC3, ZNF518A, RNF34, ITGBL1, INKA2, ATG4C, TRMT11, GBP4, OR6C1, SCG2, CCL23, CD200R1L, EXOC5, ITGB1, SYCP2, GUF1, STK17B, FMC1-LUC7L2,
POTEG, APLP1, YY1, ITPKB, LRRC3B, OR52B2, TCP11, MIURF, MAGEB10, OTX1, ZMIZ1, OR6A2, TNKS2, BMPR1B, OR51I1, H2BC5, OR10J1, ZNF117, ERV3-1, GOLGA8T, ARSL, OR4C16, EVI5, WNT5B, CACNG2,
DEFB131B, TENM3, PIGM, MARCHF11, CPLANE1, MSH5, NEK4, CDSN, PPARG, PRAMEF8, CRYZ, TYW3, NAPSA, TBX5, BHLHE41, CDH10, IFNB1, SCARA3, NRN1, ANKRD30B, TNR, POU2AF3, SHC4, OR2K2, DNAJC5,
RAMACL, TAS2R43, DEFB129, GLDC, RNF43, COPB1, PSRC1, SEC14L2, WDR12, NBEAL1, CCDC47, GUCY1A1, HHLA1, KIN, KPNA5, TMX3, CCDC102B, WWTR1, AFTPH, IFNA17, OTOA, NOL8, SHH, AGMO, KLHL14,
OR1B1, STRIP1, CDKN1B, OR5H6, RAMP2, CHCHD1, TBC1D15, MYNN, GPX4, OVCH2, CTLA4, OR2M5, CBX3, LINGO2, INTS5, SAMSN1, XKR3, SUGCT, RAI1, MRPS10, TMEM62, PSAPL1, IGF2R, L3MBTL3, TMC1,
WNT2B, DBF4B, RIC1, OR10A2, CPHXL2, NCR3LG1, OR52A5, ATP6V1C1, DNM1L, OSR1, MAS1L, KPNA2, UBA5, WASL, DEFB119, OR6C3, ZNF892, FANCG, TASL, OR2D3, PRORP, NKIRAS2, ATF6, GBP7, MORF4L2,
LIAS, RPL9, KRTAP22-1, NWD1, PINK1, XAGE2, NPR1, GPT2, ATP6V1G1, PTH2R, CATSPER2, DGUOK, ZFP42, ST6GALNAC6, KRTAP27-1, PSKH2, ERAP2, DGKB, CACNA1A, EPAS1, NBPF20, CD300LG, METTL3, DAB2, NT5C1A,
TBK1, FRY, OR4K5, RCAN2, OR2M3, OR6Y1, RABGAP1L, LMO3, MYOCOS, AMN1, FLACC1, ADAM20, RTL1, EBF1, SCYGR5, CFHR2, LENG8, ZXDA, OR10G6, RBL1, TRIB1, MYL12B, RPS10-NUDT3, ZNF524, CHRDL1,
DENR, DBX2, FFAR2, PA2G4, BCL11A, KDM2B, SLC39A9, NBPF1, AMBRA1, CNN1, BRD3OS, ANKK1, ZNF519, TIGIT, MRGPRX4, HOXA11, ABCB11, MICAL2, CARD8, LUM, IER5, HEATR9, BPIFA1, ENOX2, MOCS2,
AGXT, HCAR3, PDPN, SMTN, HSD17B3, IFNA14, CLEC4A, SMIM17, HADHB, TMPRSS7, NPIPB9, SETD1A, NAALADL2, NOAZFP, ACVR1B, ZFAND1, DSG4, TOB2, LCP2, KBTBD11, ADPGK, NAB1, ALDH6A1, MED12L, HEXIM1

Gene list: CDX1
caudal type homeobox 1. This gene is a member of the caudal-related homeobox transcription factor gene family. The encoded DNA-binding protein regulates intestine-specific gene expression and enterocyte differentiation. It has been shown to induce expression of the intestinal alkaline phosphatase gene, and inhibit beta-catenin/T-cell factor transcriptional activity. [provided by RefSeq, Jul 2008] (NCBI Entrez Gene Database, 1044)
Link: https://ncbi.nlm.nih.gov/gene/1044
